Gene list: SKBR3
Species: Homo sapiens
Database: Harmonizome dataset DepMap CRISPR Gene Dependency
Link: https://depmap.org/portal/cell_line/ACH-000017
Set type: cell line
Association: gene-cell line associations by sensitivity of cell line to gene knockdown
Measurement: relative cell proliferation

Genes (832):
GRHL1, KCNH7, JAGN1, TRAM1, COLEC10, VAPB, LACTB2, ASCC2, ZNF800, NFXL1, HEY1, FNDC3A, WDR81, DNAJC5G, PALS2, SLC30A8, SLC26A7, WDR91, MMP16, MTSS1, FBXO32, SLC2A10, CCN3, GBE1, COL14A1,
ADORA2A, C8orf76, PRPS1, ANXA13, BORCS7, MSX2, PLXNC1, ZBTB40, STMN2, KRT34, JARID2, DECR1, TENT2, TRPA1, ASB3, KCTD15, BLOC1S1, ZPBP2, ARL5C, ZFHX4, HNF4G, PREX1, VGLL1, TCAP, SPDEF,
STXBP2, HDHD2, PPP1R1B, BAIAP2L2, ODC1, ESRP2, SIAH1, DLX3, TRPS1, KAZN, AP1B1, RARA, NEUROD2, BORCS6, LRBA, SEMA3D, TBC1D22B, NKAPL, ZNF296, GRK6, SLC7A11, NTAQ1, DNAJA2, NCOR2, UBE2F,
DUSP8, R3HDM4, UBE2R2, SACK1A, CTNND2, UCK2, AKT1, HTT, HIVEP1, C10orf88, TCF25, MOBP, ATAD2, GIMAP4, TPD52, GSDMB, TEAD4, MVP, ZRANB1, KMT2C, MTMR6, LRRC26, PHF8, SLC16A3, CEBPB,
TPRA1, MISO1, PIM3, FER1L6, TMEM208, PRAMEF4, CPNE3, SIRAL1, OR8B3, RHOBTB3, FAM234A, HSPH1, GABRA6, KRTAP29-1, RMC1, MRGPRG, UEVLD, TFAP2C, SIRAL2, MIEN1, SLC5A6, SLC22A4, AP3D1, CIC, P3H2,
RBFOX3, PPIG, ZNF641, CCSER1, FSD1, PARP9, MAGEC2, DEFB126, LRRFIP2, IKZF3, PTGIS, CKMT2, MRGPRX4, RUNDC3A, RDH10, STARD3, FUNDC1, MTMR9, PCDH11X, ST6GALNAC1, GRIK2, DNAAF9, MTMR14, HECW1, KCNJ16,
SALL2, KRTAP9-9, ZNF566, FOXA1, OR8J3, LOXL4, AZIN1, BLOC1S2, SLC52A3, REC8, EFCAB5, GTPBP2, GARIN1A, DNAJC7, ST8SIA1, OR5T1, CSMD3, AXIN1, COPS7A, VEPH1, SSH2, DSPP, STRBP, PIPOX, SLX4IP,
CXorf58, FAM110D, ARHGEF40, DHRS2, RHOB, RAB6B, CRTC2, EN1, THYN1, CHLSN, SOX12, RBFOX2, EXOC3L2, FYRD1, PIK3C2A, GARIN3, SOX13, H1-4, CALB1, INO80D, EEA1, ITGB8, FBXL18, GREB1, RING1,
SRM, C6orf52, MAPKBP1, BECN1, ZNF281, ENPP2, LIN7C, RNASE13, MAFK, TEX11, TP53I13, LANCL3, ZMYND11, NR1D1, PCGF1, ACP2, TMC2, TSPAN32, OR6C3, ADGRE1, MZT2B, HBZ, KLHL38, BPI, LLGL2,
KRTAP15-1, ERBB3, SLC26A4, MOB3A, PRXL2A, PIWIL2, COQ10B, SCAF11, GDF15, RPS6KA5, TAS2R41, PLPPR3, PPP4R1, FGF7, GLRX2, MCOLN2, UPF3A, TTC13, SORCS3, LMOD2, OAZ1, GCM2, STARD10, FBXO3, GCNT4,
CAPNS1, MAPK8IP3, NOD2, DAPK1, PELI3, DCDC2, CSNK1G2, GRK2, MNT, HRH2, ANKRD1, GRHL2, ZNF473, PPP1R17, OR6C70, FSCN2, CD9, CCNF, TTC7B, CNOT4, RNF126, SEPTIN6, PTGIR, YWHAQ, RAB34,
ABCF3, YWHAB, NEFM, LTN1, OR2L2, GJC2, PRSS38, JPH4, YWHAG, GABRB2, RASAL2, AP3B1, IER3, KRTAP4-6, FCGRT, PRDM13, GPR21, TPMT, INPP5E, AP3M1, KIF4B, NWD1, PRPH, ATOH8, ACTR3B,
KLHL10, USP22, IREB2, RAB3IP, PPP1R14C, CACNB1, HIVEP2, CLEC4M, CSNK1G1, BCL9L, TNIK, ARPC5L, CTBP2, SP140, COL5A3, STEAP3, DNAJC13, NQO1, GRIPAP1, SUSD3, EDDM3B, PEX2, CRACR2B, TPK1, SLC60A1,
TEF, ZNF114, TRAF4, PYCR2, NPR3, TMEM74, VPS13B, ZC3HC1, PMEPA1, ZNF652, EFNB3, NUP42, BTN1A1, ZNF750, RBM44, TCP11L2, THRA, PIP4P1, ZNF484, FIMP1, FYN, GSTZ1, STMND1, CC2D2B, MPHOSPH6,
FCHO2, ARHGEF35, BLCAP, ANP32D, MAPKAP1, PAK2, FFAR1, FBXO38, CREB1, ZMIZ1, RAPGEF3, ZNF746, DNAJB4, ESD, SHISAL1, GSDMA, MYO9B, C19orf47, USP15, GNPNAT1, CD200, SLC2A5, CLEC18B, RBM47, KRT7,
PSMB9, ASH1L, NCOA3, OR13C4, SLC19A2, TMEM80, CEP20, MMD2, CDK17, LRRC3C, ZHX1, JPT2, LPXN, AOC2, CHRNA5, SMIM1, TRIM42, INIP, CNOT6L, SMARCD2, SLC20A2, TMEM14C, SYNE1, C1orf146, DYRK1A,
NKX3-1, TRIT1, SLC25A22, PDLIM1, HOXB13, KRTAP3-2, AHSA1, VPS39, POLR1D, CCDC51, ANKRD46, ITM2B, ZNF35, KRTAP17-1, GIMAP8, TXNDC15, GTSF1L, PIGK, DCAF15, TGIF2LX, TSHZ1, BCOR, ACOT2, SERPING1, ZDHHC13,
KRT27, GNAO1, ICAM4, CPNE2, TGM1, WDR45B, APC, CATSPERH, MICALL2, CCNE1, CYTH1, PLVAP, OR4F15, IST1, HS6ST3, RAB11A, MTTP, CLDN23, FAM186A, KRT40, A3GALT2, SPEN, DYNLT4, ELOVL1, KRT23,
PACRG, BORCS8, OR4K5, ROBO4, MORC2, H4C6, TMEM47, FXYD3, CFAP44, RHOV, HEBP2, SDF4, ALKBH5, NPBWR2, SOX14, PTP4A2, TRAF5, DYNC1LI1, ZNF234, CCDC159, MYO18A, GNG5, SAMD13, ZBTB10, SLC39A14,
DAPK3, ATAD1, TRPV4, MINPP1, SLC7A14, RIN1, TRMT61B, KRT77, RHEX, TRIM4, CHGA, ERBB2, PDIA6, BCDIN3D, OCSTAMP, CNIH4, ZC3H7B, EBF2, PRSS37, EEIG1, ZPLD1, MCRIP1, DHX40, MTF1, RREB1,
CNGA4, AGTRAP, HNRNPF, ARSJ, SH3RF2, CA5B, CELA2B, NXPE1, SH3GL1, MMP9, GTPBP1, HOXD1, KCNQ4, JPH2, C11orf87, SIGIRR, KRT28, HOXC6, IRX1, KRT33A, SRXN1, MAPKAPK5, PGLS, ADNP, TMEM201,
UNC5B, SCAMP2, NADSYN1, VMO1, TYW2, TRIR, NUDT14, DHRS3, ZC3H12B, TOR1AIP1, HYKK, KRT9, NPEPL1, SMG9, SIDT2, TADA2B, TMEM185B, OR2M5, CACNA1C, PITPNM1, DCAF11, LAX1, SPAG7, SH2D4B, SUGP2,
GMEB1, DMRTA2, HECTD1, ST6GALNAC2, TMEM196, PLCB1, DEPP1, DOK6, RANBP3L, ANKRD17, DHRS13, ANKHD1, PIP4K2C, CDK20, BZW2, IFIH1, TFPT, TFAP2D, PTPN5, LRRC41, TXLNB, RNF7, PRKCA, C7, KATNA1,
TNFSF9, OR6B2, HSPA4, SLC25A11, ASB6, GAP43, MS4A10, LUZP4, ADI1, PARK7, GSTT2B, COL4A4, ATG4A, TRAPPC2L, DNAJB9, KCTD18, CDKN1C, ALOX15, SMKR1, CD69, GALNT18, ADCY10, TMEM14B, HYI, CARMIL3,
OSGIN2, OR2AG1, GUCA2B, POLR3D, PTPN18, DND1, H2AC25, AMBRA1, HLA-A, CNOT6, RAB20, NR0B1, MAPRE3, CASS4, COBLL1, YIPF5, SEC14L5, OR6C65, OPTC, CST1, OSER1, ATXN7L1, PLEKHO2, TLCD1, TMEM230,
MAFF, H2BC14, RXRA, SUMF1, LAYN, EED, HAP1, SYT16, SPATA45, CADM3, CASP2, SMARCC2, DAG1, TTC38, C1orf35, FAM228A, TM6SF1, ACTRT3, OR2G2, SAMD4B, HMGCLL1, PLXNB2, THOP1, RER1, TMPRSS2,
PLCL1, DERL1, HECTD3, TFG, ALPK2, METRN, MIDN, RBL1, MVB12B, SAMD3, OR5L2, REC114, PCIF1, CCDC185, LRRC63, KRTAP4-3, SLITRK6, MTUS1, ZNF485, OR4C15, FCRLB, UBL4A, HNRNPR, ADGRG6, SGSM3,
MT1A, KCTD19, SETD6, PCCB, PTGES3, MAST2, PLK3, MON1B, P3H4, UNC119, POU3F3, CYP4F3, EXTL2, ATXN1L, PRMT6, DMRT3, BEND2, TMEM263, LAMTOR1, SEPTIN9, NOS1AP, KCNJ9, SLC2A2, RAB5IF, WDR19,
ZNF677, NOVA2, ERI2, CEBPE, GPATCH8, TNFSF12, TYW3, DUSP9, AMDHD1, WAPL, ISLR2, MCEE, SLC9A5, CSTF2, SREK1, ALG10B, TET3, ZNF829, BLTP2, PABIR1, ZMYND8, TAS2R5, GALK1, UTS2, TADA3,
VAX1, SPATA21, LGALS2, KCNN3, RNASE3, STX3, NTAN1, POLR3G, F3, SDC1, DDX19A, PDGFA, COLGALT1, ADRA1A, UXS1, COPS9, GNG8, IFNL3, SCN11A, IL20RA, FBXW7, ASB9, LUC7L2, OR10W1, GCSAML,
OR4E2, ERICH1, TIMM17B, ADCY4, DISC1, SPTLC2, OR51L1, OR2T10, LRRC58, SLC25A10, LRRIQ3, SELENOM, BBS2, TADA1, PDZD4, TM2D2, IER3IP1, TAF5L, EXO5, SKOR1, EPB41L5, GTF3C6, FCER2, UGT3A1, P2RX3,
CLEC4E, OR10A3, CCN4, SPATS2, SSX5, NKX2-4, DNTTIP1, KGD4, PPM1F, RICTOR, BIRC6, BPGM, VSTM2L, CCDC12, KLHL11, OR10AG1, FAIM, PCNX3, ARHGEF16, TIE1, PRRC2C, MARCKS, FAT1, KDSR, PRKAA2,
PPM1M, APOBEC3C, ITPR1, HMBOX1, EPHX3, AP1G1, MARK1, CD34, ASPM, GLYATL3, C12orf57, CASP1, RNF139, KCNU1, NCF4, DYRK3, RSRC2, SLC7A8, H1-2, HTR1E, OR2L13, WDR44, CHRNA3, NUDT2, HES3,
UBE3D, NBL1, NMS, SCAMP5, NFRKB, PRAMEF14, GRM4
